Compound: HYDROXYAMPHETAMINE
Species: Homo sapiens
Database: Probes & Drugs

Targets (13):
- ADRA1A (adrenoceptor alpha 1A): biochemical pActivity 4.86
- ADRA1B (adrenoceptor alpha 1B): agonist; drug target
- ADRA1D (adrenoceptor alpha 1D): agonist; drug target
- ADRA2A (adrenoceptor alpha 2A): agonist; drug target
- ADRA2B (adrenoceptor alpha 2B): agonist; drug target
- ADRA2C (adrenoceptor alpha 2C): agonist; drug target
- ADRB1 (adrenoceptor beta 1): agonist; drug target
- ADRB2 (adrenoceptor beta 2): agonist; drug target
- ADRB3 (adrenoceptor beta 3): agonist; drug target
- DRD2 (dopamine receptor D2): antagonist
- DRD4 (dopamine receptor D4): antagonist
- SLC6A2 (solute carrier family 6 member 2): biochemical pActivity 5.01
- TAAR1 (trace amine associated receptor 1): modulator; cellular pActivity 5.77
